TERT-RMRP complex
Bos taurus, Gene Ontology annotations

A ribonucleoprotein complex that has RNA-directed RNA polymerase (RdRP) activity, and is composed of telomerase reverse transcriptase (TERT) and the non-coding RNA component of mitochondrial RNA processing endoribonuclease (RMRP).

Identifier: GO:1990572
Synonyms: telomerase reverse transcriptase:RMRP RNA complex
Parent terms: is a RNA-directed RNA polymerase complex; is a ribonucleoprotein complex
Aspect: cellular component
Evidence codes: IEA electronic annotation

Genes annotated directly (1):
- TERT (telomerase reverse transcriptase): part of, IEA
